signal recognition particle
Gallus gallus, Gene Ontology annotations

A complex of protein and RNA which facilitates translocation of proteins across membranes.

Identifier: GO:0048500
Parent terms: is a ribonucleoprotein complex; part of cytoplasm
Child terms with annotated genes: signal recognition particle, endoplasmic reticulum targeting (6)
Aspect: cellular component
Evidence codes: IEA electronic annotation

Genes annotated directly: part of, IEA (5):
- SRP14 (signal recognition particle 14)
- SRP19 (signal recognition particle 19)
- SRP54 (signal recognition particle 54)
- SRP72 (signal recognition particle 72)
- SRP9 (signal recognition particle 9)

Further genes annotated to more specific terms (3):
SRP68, ATG10, RN7SL1
